Transcription factor: ZNF431 (zinc finger protein 431)
Species: Homo sapiens
Database: ChEA3 tissue library, upper GI
Content: genes co-expressed with the factor in samples of this tissue

Co-expressed genes (300):
RP11-211A18.2, LPIN1, RNF135, TEX35, RPL21P108, RP11-157F20.1, YIPF7, RP11-486M3.3, ZSCAN30, IL12B, ENOSF1, HMGB1P20, RPS26P47, RPS26P3, CYSLTR1, SH2D3A, CXADR, RP11-83M16.3, PARP15, RP11-301M17.1, UNGP1, PDE3B, NAGS, NAA16, CYP2C9,
AP4S1, FAM228B, TUBD1, MIPOL1, OPHN1, ZNF280D, SMG9, SVIP, ASTN2, ARMC10, ZNF774, CRISP3, RPL21P135, KPNA5, WDPCP, ATP6V0E2, CLN5, PCDHA4, FHDC1, CFAP69, TRAPPC3L, FCRL5, MTCO1P1, SCEL, TMEM45A,
CTC-539A10.7, SPP2, MTCO2P19, CCDC122, FLG, SHISA9, REL, TMEM212, L2HGDH, TUT1, DNPEP, CFAP54, NCR1, FSIP2, CYP20A1, FAM241A, ADAM32, MORC4, RP11-390K5.1, AC016712.2, IGHVII-30-43, HLA-DQA1, RP11-749H20.3, LRRC9, RPAP2,
KYNU, SASH1, AFG2A, TRIM38, C2CD3, CDK4P1, MAB21L3, RP11-162A23.5, CDRT4, NOPCHAP1, ASB3, TBC1D8B, ATP9B, SFT2D2, TLK1, ZNF121, FRK, ZNF648, CLEC7A, ZNF321P, SLC35E3, IL18, CYP46A1, XAF1, TTC7B,
GNRHR2, RHOT1P1, XXBAC-BPG118E17.10, TMPRSS11B, UIMC1, SZT2, EFCAB3, SNX18P23, NXNL2, PLEKHA5, ALKBH8, C15orf40, EIF4E, PGBD4, CFLAR, CAPNS1P1, ZBTB25, SPINK5, SLC16A10, SRD5A1, AC066692.3, NEDD4, TOR1AIP2, ZNF426, FBXO15,
BLOC1S6, KRT78, STK31, CCDC169, HYKK, MYO15A, PUS7L, SOD2, FYB2, FAM111B, SAG, CCDC66, RP11-602M11.4, RP11-689E3.2, MST1L, HNRNPA1P54, NOXO1, CHST12, RP11-117N2.2, SNX18P4, KIAA1328, CYP4F35P, ACAD8, NFAT5, HELB,
REXO1L1P, NKTR, TCAF2, ZNF100, RP11-438N5.4, ORC6, RP4-592A1.2, FTO, ZC3H11D, CRIPTOP5, ZNF430, SLC16A7, ATP6V1G1P7, DYNLT2, FN3K, MTCO3P29, ATXN3, FAR2P1, ADAMTSL3, SPINK9, LIPC, ZNF506, TRIM72, SULT1B1, RILPL1,
RP3-449O17.1, ZNF786, TPRXL, SCAND2P, ACBD7, INO80D, NKAPP1, HOOK2, ARHGAP42P4, AC074141.3, CYP4V2, SERPINB10, OR4F17, RP1-34L19.1, CACNA1A, EMP1, GYG2P1, ZNF83, KLRD1, ANKRD20A8P, SENP5, AL023806.1, RP11-448G4.2, STPG1, ZNF433,
RDH16, PABPC1P13, FTH1P20, RP11-317F20.2, BTLA, SUMO2P1, RP3-499B10.3, AC009060.1, FTH1P2, MXD1, ZNF7, SCD5, C1D, DDHD1, TRAPPC2, INPP5D, ABCC9, RP11-646I6.3, ANKRD20A11P, MRPS5, AL136097.1, ZNF713, AC073333.1, SPATA6L, AC005077.8,
POF1B, GBP6, MASTL, YIPF4, RP5-961K14.2, CCDC144A, ARL4AP1, ING2, SECISBP2L, SLC68A2P, HS3ST3B1, ZNF70, RP11-286N22.8, TMPRSS11GP, N4BP2L2, TMPRSS11E, RP4-613B23.5, RP11-1281K21.3, RP11-380I10.2, CLN3, KCNJ15, FER, AC104451.2, RPS6KA5, AC009299.4,
SYTL2, XRCC2, USP8, EIF3EP2, DAAM1, CACNB4, HTN1, APOBEC3D, TPTEP1, NAA25, ATP10B, ASCC1, SCLY, KRT18P59, GRAMD4P3, CCDC144BP, INTU, LINC02898, FCF1P1, CMB9-22P13.1, ZNF234, RP11-460G11.2, FGF13, MAL, SHISAL2A,
OSTF1, FNBP4, RP11-307A17.2, B3GAT1, ZNF526, FBXL18, MCF2L2, RP1-228H13.1, DHRS9, RCSD1, SRGAP2B, CYP4Z2P, DLGAP1, NLRP2, PATJ, ALPK1, H3-5, RP3-428A13.1, MISO1, CCL5, ZNF493, PIP5K1B, RAD51C, ZNF37A, USHBP1
